# negative regulation of protein transport (GO:0051224)

Organism: Homo sapiens
Source: miEAA, GO Annotations indirect mature

microRNAs (142):
hsa-miR-4799-5p hsa-miR-514b-3p hsa-miR-4651 hsa-miR-6083 hsa-miR-6720-5p hsa-miR-6775-3p hsa-miR-6506-5p hsa-miR-548aq-3p hsa-miR-1268a hsa-miR-7155-3p hsa-miR-3149 hsa-miR-637 hsa-miR-4731-5p hsa-miR-1276 hsa-miR-516a-3p hsa-miR-579-3p hsa-miR-548ah-3p hsa-miR-6785-5p hsa-miR-16-5p hsa-miR-4263 hsa-miR-4655-3p hsa-miR-6879-5p hsa-miR-450b-3p hsa-miR-6075 hsa-miR-3173-5p
hsa-miR-6795-5p hsa-miR-874-5p hsa-miR-6814-5p hsa-miR-1268b hsa-miR-4727-5p hsa-miR-1237-5p hsa-miR-6887-5p hsa-miR-548ae-3p hsa-miR-4697-5p hsa-miR-24-3p hsa-miR-1277-5p hsa-miR-548j-3p hsa-miR-1229-3p hsa-miR-26a-5p hsa-miR-4632-5p hsa-miR-593-5p hsa-miR-124-3p hsa-miR-186-5p hsa-miR-210-5p hsa-miR-7110-5p hsa-miR-608 hsa-miR-7162-5p hsa-miR-34a-5p hsa-miR-6853-5p hsa-miR-6752-5p
hsa-miR-6885-5p hsa-miR-576-5p hsa-miR-6849-3p hsa-miR-451b hsa-miR-1291 hsa-miR-6817-5p hsa-miR-328-5p hsa-miR-4673 hsa-miR-31-5p hsa-miR-4488 hsa-miR-15b-5p hsa-miR-4430 hsa-miR-6766-5p hsa-miR-551b-5p hsa-miR-548am-3p hsa-miR-7151-3p hsa-miR-6799-3p hsa-miR-574-5p hsa-miR-149-5p hsa-miR-4728-5p hsa-miR-149-3p hsa-miR-223-5p hsa-miR-511-3p hsa-miR-6756-5p hsa-miR-3140-3p
hsa-miR-489-3p hsa-miR-1914-5p hsa-miR-5088-5p hsa-miR-4469 hsa-miR-6842-5p hsa-miR-4769-3p hsa-miR-196a-5p hsa-miR-5580-5p hsa-miR-516b-3p hsa-miR-4721 hsa-miR-619-5p hsa-miR-514a-3p hsa-miR-548o-3p hsa-miR-4755-3p hsa-miR-4749-3p hsa-miR-5699-5p hsa-miR-5011-5p hsa-miR-4713-3p hsa-miR-5580-3p hsa-miR-548p hsa-miR-5586-5p hsa-miR-6867-5p hsa-miR-769-3p hsa-miR-638 hsa-miR-7843-5p
hsa-miR-5006-5p hsa-miR-760 hsa-miR-630 hsa-miR-2115-5p hsa-miR-6512-3p hsa-let-7b-5p hsa-miR-3652 hsa-miR-548x-3p hsa-miR-208a-5p hsa-miR-192-5p hsa-miR-7106-3p hsa-miR-208b-5p hsa-miR-378a-3p hsa-let-7a-5p hsa-miR-6732-5p hsa-miR-664b-3p hsa-miR-3616-3p hsa-miR-6735-5p hsa-miR-615-3p hsa-miR-7109-5p hsa-miR-190a-3p hsa-miR-4269 hsa-miR-4436b-3p hsa-miR-3136-3p hsa-miR-6821-3p
hsa-miR-6803-3p hsa-miR-548aj-3p hsa-miR-6715b-5p hsa-miR-6883-5p hsa-miR-30a-5p hsa-miR-324-5p hsa-miR-19b-3p hsa-miR-1323 hsa-miR-4645-5p hsa-miR-221-3p hsa-miR-512-3p hsa-miR-130b-3p hsa-miR-7-5p hsa-miR-1825 hsa-miR-328-3p hsa-miR-23b-3p hsa-miR-3120-3p
